phloem, root (part 2 of 2)
Oryza sativa, Plant Cell Marker DataBase

Plant Ontology: PO:0005417
Tissue: root

Markers, scrna-seq evidence, continued:
LOC_Os07g31190, LOC_Os02g21250, LOC_Os02g14130, LOC_Os02g07910, LOC_Os02g57600, LOC_Os07g25430, LOC_Os02g57150, LOC_Os03g55540, LOC_Os09g36990, LOC_Os02g43870, LOC_Os12g18120, LOC_Os09g22280, LOC_Os01g61580, LOC_Os02g15820, LOC_Os02g06370, LOC_Os11g28470, LOC_Os02g06890, LOC_Os03g10780, LOC_Os01g61080, LOC_Os08g34290, LOC_Os05g09400, LOC_Os04g23550, LOC_Os03g25390, LOC_Os02g55080, LOC4327339,
LOC_Os01g11414, LOC_Os02g16500, LOC_Os06g15779, LOC_Os06g18000, LOC_Os04g30760, LOC_Os06g06250, LOC_Os10g17790, LOC_Os04g47420, LOC_Os06g46310, LOC_Os07g45550, LOC_Os04g02650, LOC_Os02g50930, LOC_Os05g46460, LOC_Os09g29660, LOC_Os02g48900, LOC_Os09g27030, LOC_Os02g45660, LOC_Os03g61960, LOC_Os05g10740, LOC_Os12g13320, LOC_Os09g28019, LOC_Os10g32550, LOC_Os05g20050, LOC_Os04g54300, LOC_Os07g07680,
LOC_Os07g46030, LOC_Os07g09040, LOC_Os03g05520, LOC_Os04g07890, LOC_Os05g46490, LOC_Os01g54600, LOC_Os07g12910, LOC_Os03g01530, LOC_Os11g11020, LOC_Os08g42690, Os03g0124800, LOC_Os03g63550, LOC_Os02g56940, LOC_Os01g15260, LOC_Os04g57330, LOC_Os10g03440, LOC_Os05g06690, LOC_Os02g06170, LOC_Os01g70780, LOC_Os06g01990, LOC_Os05g46430, LOC_Os02g51414, LOC_Os05g35650, LOC_Os06g05120, LOC_Os01g31629,
LOC_Os04g01530, LOC_Os03g26930, LOC_Os01g32280, LOC_Os08g03290, LOC_Os09g38400, LOC107278015, LOC_Os03g22810, LOC_Os02g56700, LOC_Os02g07110, LOC_Os05g51590, LOC_Os03g17470, LOC_Os03g17084, LOC_Os11g04670, LOC_Os01g73230, LOC_Os05g34770, LOC_Os05g03150, LOC_Os02g27310, LOC_Os06g36710, LOC_Os03g60639, LOC_Os06g46060, LOC_Os09g19734, LOC_Os08g06250, LOC4336045, LOC_Os07g03590, LOC_Os11g16280,
LOC_Os10g07480, LOC_Os07g40640, LOC_Os01g08660, LOC_Os03g42480, LOC_Os06g20960, LOC_Os05g48320, LOC_Os05g46720, LOC_Os06g48750, LOC_Os03g48430, LOC_Os01g02130, LOC4324809, LOC_Os01g55340, LOC_Os02g05710, LOC_Os10g39520, LOC_Os05g02520, LOC_Os09g20024, LOC_Os05g50580, LOC_Os12g42430, LOC_Os04g57690, LOC_Os08g08360, LOC_Os01g50420, LOC_Os02g52810, LOC_Os03g40920, LOC_Os07g01990, LOC_Os03g59060,
LOC_Os03g20180, LOC_Os12g03730, LOC_Os08g06100, LOC_Os11g07600, LOC_Os01g74152, LOC_Os02g02790, LOC_Os09g04339, LOC_Os05g06310, LOC_Os07g34720, LOC4326860, LOC_Os02g48610, LOC_Os11g05050, LOC_Os10g03855, LOC_Os06g43210, LOC_Os02g43314, LOC_Os02g56960, LOC_Os01g32750, LOC_Os04g44400, LOC9266324, LOC_Os03g17240, LOC_Os03g49490, LOC_Os06g02830, LOC_Os05g38660, LOC_Os03g10250, LOC_Os03g10640,
LOC_Os10g31330, LOC_Os01g64690, LOC_Os10g40360, LOC_Os01g60790, LOC_Os01g22510, LOC_Os12g39370, LOC_Os07g38590, LOC_Os01g16190, LOC_Os05g08830, LOC_Os06g10050, LOC_Os12g04160, LOC_Os08g10020, LOC_Os12g06870, LOC_Os06g45310, LOC_Os10g30850, LOC_Os12g21798, LOC_Os05g50600, LOC_Os04g37490, LOC_Os07g41790, LOC_Os07g08880, LOC4352652, LOC_Os02g40700, LOC_Os11g32750, LOC_Os03g41130, LOC_Os01g52110,
LOC_Os10g42940, LOC_Os01g53079, LOC_Os09g38040, LOC_Os02g51470, LOC_Os07g07470, LOC4337340, LOC_Os03g07840, LOC_Os03g57854, LOC_Os08g40790, LOC_Os01g65950, LOC_Os03g21664, LOC_Os03g22350, LOC_Os02g03020, LOC_Os07g31130, LOC_Os08g43670, LOC_Os04g56646, LOC_Os03g50510, LOC_Os01g34480, LOC_Os08g28680, LOC_Os04g32110, LOC_Os02g54190, LOC_Os11g34940, LOC_Os07g10720, LOC_Os09g24570, LOC_Os01g56450,
LOC_Os01g72890, LOC_Os11g06720, LOC_Os03g20949, LOC_Os03g44620, LOC_Os06g43810, LOC_Os03g57900, LOC_Os06g49990, LOC_Os05g05670, LOC_Os02g42314, LOC_Os01g53730, LOC_Os04g45590, LOC4332097, LOC_Os05g25210, LOC_Os02g46650, LOC_Os02g02410, LOC_Os03g59180, LOC_Os01g27880, LOC_Os01g73770, LOC_Os06g49760, LOC_Os10g31460, LOC_Os02g11859, LOC_Os03g20630, LOC_Os05g03972, LOC_Os03g53230, OsAAP11G,
LOC_Os12g36640, LOC_Os01g67220, LOC_Os02g10660, LOC_Os05g49030, LOC_Os05g07810, LOC4326409, LOC_Os11g01420, LOC_Os07g32390, LOC_Os01g29804, LOC_Os06g46799, LOC_Os02g52860, LOC_Os04g45860, LOC_Os07g08440, LOC4346061, LOC_Os08g02220, LOC_Os02g26650, LOC_Os01g12650, LOC_Os01g46070, LOC_Os10g39660, LOC_Os09g29480, LOC_Os08g40900, LOC_Os09g37020, LOC_Os09g15770, LOC_Os02g15560, OsDof22,
LOC_Os07g35870, LOC_Os05g19000, LOC_Os01g42650, LOC_Os01g41610, LOC_Os12g07820, LOC4335641, LOC_Os05g04510, LOC_Os03g49250, LOC_Os03g01230, LOC_Os07g09600, LOC_Os08g04360, LOC_Os02g50240, LOC_Os01g70320, LOC_Os02g02780, LOC4337494, LOC_Os01g54540, LOC_Os05g30900, LOC_Os05g40410, LOC_Os07g05620, LOC_Os01g55020, LOC_Os09g38030, LOC_Os03g02685, LOC_Os01g71310, LOC_Os05g11550, LOC_Os01g41770,
LOC_Os10g41940, LOC_Os05g03480, LOC_Os01g40470, LOC_Os12g38920, LOC_Os01g64570, LOC_Os01g67240, LOC_Os01g65680, LOC_Os07g44744, LOC_Os12g12115, LOC4347215, LOC4352848, LOC_Os10g35190, LOC_Os12g39310, LOC_Os01g72900, LOC_Os01g54730, LOC_Os01g33514, LOC_Os10g33690, LOC_Os08g10510, LOC_Os05g09440, LOC4352201, LOC_Os10g33960, LOC_Os03g26450, LOC_Os07g46852, LOC_Os12g40560, LOC_Os03g04020,
LOC_Os05g01450, LOC_Os03g13730, LOC_Os09g39550, LOC_Os04g57300, LOC_Os03g29184, LOC_Os05g51160, LOC_Os02g07040, LOC_Os10g36550, LOC_Os01g63880, LOC_Os01g71790, LOC_Os02g43670, LOC_Os02g33770, LOC4333855, LOC_Os01g51140, LOC4351675, LOC_Os02g07260, LOC_Os07g12510, LOC_Os09g32500, LOC_Os07g46340, LOC_Os02g10310, LOC_Os08g33710, LOC_Os03g11530, LOC_Os09g38239, LOC_Os02g06520, LOC_Os06g51100,
LOC_Os03g29680, LOC_Os02g03280, LOC_Os02g03740, LOC_Os09g28160, LOC_Os02g53160, LOC_Os03g37864, LOC107277348, LOC_Os11g14190, LOC_Os02g31100, LOC_Os03g08310, LOC_Os02g07980, LOC_Os04g16734, LOC_Os09g24690, LOC_Os06g50940, LOC_Os01g19840, LOC_Os03g06620, LOC_Os07g22350, LOC_Os02g48870, LOC_Os04g02580, LOC_Os04g38750, LOC_Os03g12990, LOC_Os05g32130, LOC_Os09g28060, LOC_Os08g34800, LOC_Os04g38390,
Os09g0397800, LOC_Os07g07220, LOC_Os12g37960, LOC_Os11g04370, LOC_Os08g40680, LOC_Os09g08660, LOC_Os07g43770, LOC_Os02g15230, LOC_Os01g18170, LOC_Os01g16152, LOC_Os09g32320, LOC_Os01g01040, LOC_Os01g57880, LOC_Os08g41280, LOC_Os07g47990, LOC_Os06g14530, LOC_Os08g23180, LOC_Os12g04930, LOC_Os11g48040, LOC_Os10g25420, LOC_Os07g29600, LOC_Os01g02150, LOC_Os09g36790, LOC_Os09g08390, LOC_Os07g46510,
LOC_Os01g09080, LOC_Os01g10830, LOC_Os03g13140, LOC_Os02g37300, LOC_Os08g32970, LOC_Os08g01859, LOC_Os04g35560, LOC_Os03g62020, LOC_Os01g27720, LOC_Os11g32290, LOC_Os03g04750, LOC_Os03g60460, LOC_Os01g62290, LOC_Os03g04570, LOC_Os03g07910, LOC_Os12g10330, LOC_Os04g55290, LOC_Os07g05830, LOC_Os04g58800, LOC_Os03g28080, LOC_Os01g55030, LOC_Os09g29380, LOC_Os01g60270, LOC4328226, LOC_Os03g18180,
LOC_Os07g43800, LOC4333009, LOC_Os02g08100, LOC4344463, LOC_Os04g40150, LOC_Os08g40200, LOC_Os08g28840, LOC_Os09g01000, LOC9267097, LOC_Os03g25050, LOC_Os03g17520, LOC_Os04g52370, LOC4329440, LOC_Os07g13280, LOC4346293, LOC_Os03g07980, LOC_Os07g47460, LOC_Os04g37880, LOC_Os12g41640, LOC_Os03g02070, LOC_Os11g02440, LOC_Os11g04420, LOC_Os01g74300, LOC_Os07g38730, LOC_Os05g33880,
LOC_Os02g12380, LOC_Os02g03700, LOC_Os09g31446, LOC4334999, LOC_Os01g63820, LOC_Os09g09690, LOC4344493, LOC_Os06g42000, LOC_Os07g06590, LOC_Os07g16364, LOC_Os04g36660, LOC107277236, LOC_Os02g52130, LOC_Os04g52270, LOC_Os02g03060, LOC_Os06g05020, LOC_Os03g45730, LOC_Os07g01320, LOC_Os04g45190, LOC_Os02g49780, LOC_Os06g06410, LOC_Os05g37060, LOC_Os01g51190, LOC_Os03g51250, LOC_Os09g32240,
LOC_Os10g25780, LOC_Os02g47190, LOC_Os02g02890, LOC_Os05g38170, LOC_Os09g39540, LOC4328158, LOC_Os06g11450, LOC_Os02g56310, LOC_Os11g47520, LOC4330472, LOC_Os10g21000, LOC_Os01g07570, LOC_Os04g51580, LOC_Os02g30624, LOC_Os07g38840, LOC_Os05g30420, LOC_Os04g35210, LOC_Os06g43140, LOC_Os07g34580, LOC_Os04g49980, LOC_Os03g14280, LOC_Os02g10810, LOC_Os02g55610, LOC_Os03g18590, LOC_Os06g50840,
LOC_Os03g14450, LOC_Os02g02480, LOC_Os01g06560, LOC_Os03g16470, LOC_Os01g16960, LOC_Os06g48720, LOC_Os05g30640, LOC_Os07g39430, LOC_Os06g13680, LOC_Os04g37904, LOC_Os07g39870, LOC_Os01g53930, LOC_Os03g03770, LOC_Os04g55920, LOC_Os05g42120, LOC_Os01g45250, LOC_Os11g37080, LOC_Os04g02830, LOC_Os01g04330, LOC_Os11g25780, LOC_Os07g46480, LOC_Os10g23900, LOC_Os02g49590, LOC_Os11g36060, LOC_Os10g40730,
LOC_Os08g27090, LOC_Os04g31524, LOC_Os01g46400, LOC_Os02g52260, LOC_Os03g15800, LOC_Os08g14330, LOC_Os05g07210, LOC_Os03g58630, LOC_Os03g19380, LOC_Os12g10200, LOC_Os06g40190, LOC_Os03g18700, LOC_Os08g29200, LOC_Os01g34390, LOC_Os09g32050, LOC_Os01g50200, LOC_Os03g18530, LOC_Os02g45180, LOC_Os01g72360, LOC_Os02g07680, LOC_Os08g44460, LOC_Os12g37760, LOC_Os02g33140, LOC_Os06g22070, LOC_Os05g11900,
LOC_Os01g42830, LOC_Os01g50410, LOC_Os01g62610, LOC_Os08g27070, LOC_Os09g25760, LOC_Os10g35460, LOC_Os09g30411, LOC_Os05g33040, LOC_Os03g45340, LOC_Os06g05284, LOC_Os08g37320, LOC_Os03g09220, LOC_Os01g47680, LOC_Os04g27850, LOC_Os05g03590, LOC_Os01g38110, LOC_Os02g14860, LOC_Os01g45470, LOC_Os01g25560, LOC_Os07g08030, LOC_Os06g36700, LOC_Os08g26870, LOC_Os07g42370, LOC_Os06g11370, LOC_Os04g52840,
LOC9271608, LOC_Os10g36870, LOC_Os04g57390, LOC_Os03g17810, LOC_Os11g11980, LOC_Os04g55640, LOC_Os09g38540, LOC4334850, LOC4347700, LOC_Os08g39490, LOC_Os05g04490, LOC_Os01g42330, LOC_Os07g40580, LOC_Os06g05420, LOC_Os01g55270, LOC_Os03g04060, LOC_Os12g02720, LOC_Os09g36860, LOC4347982, LOC_Os03g12230, LOC4343749, LOC_Os08g14440, LOC_Os04g01310, LOC_Os02g02710, LOC_Os12g32380,
LOC_Os05g02410, LOC_Os03g60400, LOC_Os12g06280, LOC_Os09g38759, LOC_Os06g20820, LOC_Os01g37770, LOC_Os01g58580, LOC_Os12g05440, LOC_Os04g45520, LOC_Os08g32870, LOC_Os05g12490, LOC_Os06g42060, LOC_Os10g25400, LOC_Os09g30478, LOC_Os01g72950, LOC_Os11g40570, LOC_Os06g49320, LOC_Os03g49150, LOC_Os04g41160, LOC_Os01g52490, LOC_Os01g10340, LOC_Os04g55159, LOC_Os11g31060, LOC_Os08g01380, LOC_Os04g46830,
LOC_Os07g30970, LOC_Os07g32800, LOC_Os01g57004, LOC_Os01g41220, LOC_Os03g58580, LOC4330293, LOC_Os07g07709, LOC_Os02g40514, LOC_Os11g04990, LOC_Os06g05510, LOC_Os04g44600, LOC_Os01g67835, LOC_Os05g31740, LOC_Os10g41040, LOC_Os06g36180, LOC_Os03g30130, LOC_Os04g40850, LOC_Os03g16800, LOC9271815, LOC_Os06g19620, LOC_Os03g42110, LOC_Os02g10940, LOC_Os04g51454, LOC_Os02g47230, LOC_Os02g54050,
LOC_Os03g02270, LOC_Os01g67490, LOC_Os10g31000, LOC4334704, LOC_Os07g39350, LOC_Os02g52430, LOC_Os01g55799, LOC_Os03g60090, LOC_Os01g45700, OsLEA11, LOC_Os11g07670, LOC_Os11g06770, LOC_Os05g47446, LOC_Os01g59530, Os10g0479100, LOC_Os08g10480, LOC4341529, LOC_Os03g56300, LOC_Os02g05244, LOC_Os03g55730, LOC_Os06g14370, LOC_Os05g35800, LOC_Os01g73880, LOC_Os01g43420, LOC_Os04g40990,
LOC_Os12g14080, LOC4332576, LOC_Os02g05030, LOC_Os03g55280, LOC_Os08g40090, LOC_Os07g39510, LOC_Os10g39920, LOC_Os04g52780, LOC_Os06g07560, LOC_Os04g49410, LOC_Os06g29020, LOC_Os10g26990, LOC_Os11g26780, LOC_Os06g14060, LOC_Os07g48010, LOC_Os01g48370, LOC_Os04g50176, LOC_Os06g45440, LOC_Os02g22380, LOC_Os09g15330, LOC_Os02g04450, LOC_Os03g02670, LOC_Os12g04204, LOC_Os05g34830, LOC_Os03g63680,
LOC_Os05g03530, LOC_Os01g48690, LOC_Os08g44210, LOC_Os02g31030, LOC_Os09g30490, LOC_Os11g30360, LOC_Os06g10760, LOC_Os04g53210, LOC_Os04g48790, LOC_Os02g42020, LOC_Os08g25720, LOC_Os02g50110, LOC_Os06g32990, LOC_Os06g45710, LOC4338522, LOC_Os02g51410, LOC_Os03g10120, LOC_Os06g38764, LOC_Os02g53000, LOC_Os03g32580, LOC_Os02g02720, LOC_Os02g38980, LOC_Os01g55780, LOC_Os02g57350, LOC9266089,
LOC_Os11g02820, LOC4347336, LOC_Os09g17740, LOC_Os09g33800, LOC_Os05g38630, LOC_Os03g25980, LOC_Os01g68860, LOC_Os04g05010, LOC_Os11g11890, LOC_Os02g06920, LOC_Os06g51070, LOC_Os03g03164, LOC4350220, LOC_Os12g36680, LOC_Os04g33060, LOC_Os01g58750, LOC_Os02g18380, LOC_Os07g47640, LOC_Os01g04370, LOC_Os01g09640, LOC_Os03g55800, LOC_Os12g38760, LOC_Os01g04800, LOC_Os04g57230, LOC4350572,
LOC_Os08g39310, LOC_Os01g73990, LOC_Os01g16230, LOC_Os10g39760, LOC_Os08g33100, LOC_Os01g63800, LOC_Os09g30340, LOC_Os03g02010, LOC_Os07g07550, LOC_Os01g56810, LOC_Os03g61260, LOC_Os07g05480, LOC_Os05g36340, LOC_Os05g44900, LOC_Os10g30790, LOC_Os04g54564, LOC_Os08g40530, LOC_Os04g31350, LOC_Os05g02530, LOC_Os12g07220, LOC_Os10g02360, LOC_Os04g28090, LOC_Os02g44630, LOC_Os08g02540, LOC_Os03g27450,
LOC_Os07g35380, LOC_Os10g37730, LOC_Os06g05800, LOC_Os03g29810, LOC_Os01g43540, LOC_Os02g39000, LOC_Os05g07120, LOC_Os07g45439, LOC_Os02g51910, LOC_Os01g02350, LOC_Os03g62600, LOC_Os03g30934, LOC_Os06g48160, LOC_Os06g43780, LOC_Os02g25624, LOC_Os01g50370, LOC_Os04g47120, LOC_Os02g57180, LOC_Os01g68040, LOC_Os01g67860, LOC_Os05g08570, LOC_Os04g51770, LOC_Os09g13870, LOC_Os11g21920, LOC_Os02g15640,
LOC_Os02g22780, LOC_Os04g51690, LOC_Os02g37320, LOC_Os02g40810, LOC_Os12g38180, LOC_Os06g04220, LOC_Os11g43620, LOC_Os09g28510, LOC_Os08g16559, LOC_Os08g39300, LOC4335653, LOC_Os10g07200, LOC_Os08g15040, LOC_Os09g08130, LOC_Os08g06110, LOC_Os03g63140, LOC_Os05g01262, LOC_Os03g45830, LOC_Os05g49420, LOC_Os04g32020, LOC_Os03g53150, LOC_Os05g49210, LOC_Os04g45600, LOC_Os05g06700, LOC4326229,
LOC_Os01g58530, LOC_Os01g69910, LOC_Os05g01270, LOC_Os06g09310, LOC4324670, LOC_Os08g44770, LOC_Os08g44280, LOC_Os05g04000, LOC_Os02g54080, LOC4338865, LOC_Os04g30010, LOC_Os02g48080, LOC_Os01g68589, LOC_Os02g14480, LOC_Os06g02440, LOC_Os01g27990, LOC_Os04g25380, LOC_Os12g31850, LOC_Os03g14570, LOC_Os04g52760, LOC_Os01g51220, LOC_Os01g37350, LOC_Os05g33220, LOC_Os05g14860, LOC_Os05g43174,
LOC_Os11g03550, LOC_Os06g08140, LOC4344608, LOC_Os01g18490, LOC_Os09g26960, LOC_Os01g47630, LOC4336978, LOC_Os05g13940, LOC4341004, LOC_Os09g33950, LOC_Os03g55930, LOC_Os01g24070, LOC_Os05g31970, LOC_Os07g47670, LOC_Os04g01520, LOC_Os05g06330, LOC_Os09g21770, LOC_Os11g02750, LOC_Os11g47809, LOC_Os09g12710, LOC_Os06g28524, LOC_Os03g02040, LOC_Os02g27760, LOC_Os04g53170, LOC_Os10g20480,
LOC_Os07g09140, LOC4331799, LOC_Os01g45960, LOC_Os07g35580, LOC_Os11g39430, LOC_Os07g05940, LOC_Os08g31410, LOC_Os06g47350, LOC_Os10g25290, LOC_Os08g27020, LOC_Os11g43890, Os03g0143200, LOC_Os07g39860, LOC_Os08g44250, LOC_Os05g04340, LOC4340010, LOC_Os03g08250, LOC_Os06g19444, LOC_Os12g03500, LOC_Os03g13300, LOC_Os01g65920, LOC_Os03g08450, LOC_Os03g08810, LOC4340703, LOC_Os08g33830,
LOC_Os12g38250, LOC_Os05g39240, LOC_Os01g61060, LOC_Os02g37930, LOC_Os01g59870, LOC_Os07g36170, LOC_Os06g04500, LOC_Os02g31867, LOC_Os04g50890, LOC_Os04g37430, LOC_Os01g58510, LOC_Os03g14590, LOC_Os01g20206, LOC_Os03g11910, LOC_Os01g61440, LOC_Os10g23310, LOC_Os05g25850, LOC_Os10g39420, LOC_Os08g06550, LOC_Os11g05810, LOC_Os02g57420, LOC_Os06g04800, LOC_Os06g51060, LOC_Os03g19890, LOC_Os03g44560,
LOC4327936, LOC_Os05g02020, LOC_Os03g52490, LOC_Os07g35540, LOC_Os03g03440, LOC_Os08g30730, LOC_Os02g51670, LOC_Os07g36090, LOC_Os05g01760, LOC_Os03g08754, LOC_Os03g13760, LOC_Os12g23280, LOC_Os03g50970, LOC_Os01g17214, LOC_Os12g41956, LOC_Os04g50950, LOC_Os03g61360, LOC_Os03g24184, LOC_Os11g29870, LOC_Os12g23700, LOC_Os10g39770, LOC_Os03g09210, LOC_Os01g44090, LOC_Os10g31780, LOC_Os07g30020,
LOC_Os06g09679, LOC_Os11g10290, LOC_Os06g08080, LOC_Os03g25960, LOC_Os02g03575, LOC_Os04g38330, LOC_Os08g23810, LOC_Os01g60600, LOC_Os04g49690, LOC_Os06g14260, LOC_Os02g26430, LOC_Os02g17304, LOC_Os07g01300, LOC_Os03g21990, LOC4336398, LOC_Os03g03334, LOC_Os01g45360, LOC_Os12g07780, LOC_Os09g39500, LOC_Os03g55850, LOC_Os06g03580, LOC4342078, LOC_Os05g38550, LOC_Os01g39330, LOC_Os07g01660,
LOC_Os07g32510, LOC_Os02g39970, LOC_Os04g01950, LOC_Os09g17152, LOC_Os05g31620, LOC_Os03g54970, LOC_Os09g10274, LOC_Os01g04930, LOC_Os05g46510, LOC_Os06g43850, LOC_Os08g20680, LOC_Os02g13900, LOC_Os01g17396, LOC_Os02g43850, LOC_Os06g36390, LOC_Os01g64700, LOC_Os08g33440, LOC_Os04g41500, LOC_Os03g16090, LOC_Os02g03330, LOC_Os04g58250, LOC_Os01g34660, LOC_Os05g23880, LOC_Os02g44940, LOC4331270,
LOC_Os01g70170, LOC_Os02g57990, LOC_Os03g17660, LOC_Os07g16040, LOC_Os11g02464, LOC_Os05g49890, LOC_Os05g03860, LOC_Os03g10320, LOC_Os04g45370, LOC_Os03g20090, LOC_Os07g37110, LOC_Os05g51640, LOC_Os10g13810, LOC4338581, LOC_Os07g42650, LOC_Os02g39360, LOC_Os01g27360, LOC_Os08g42640, LOC_Os04g32270, LOC_Os02g49460, LOC_Os04g41830, LOC_Os10g20250, LOC_Os07g14540, LOC_Os02g01350, LOC_Os02g30460,
LOC_Os10g39000, LOC9268663, LOC_Os07g07440, LOC_Os03g08500, LOC_Os01g08814, LOC_Os11g41600, LOC_Os02g48720, LOC_Os06g10210, LOC_Os06g40080, LOC_Os03g02960, LOC_Os10g40480, LOC_Os03g32220, LOC_Os03g34040, LOC_Os02g47010, LOC_Os01g70200, LOC_Os12g01530, LOC_Os12g06510, LOC4342307, LOC_Os03g08330, LOC_Os09g26420, LOC_Os01g49154, LOC4331304, LOC_Os08g23680, LOC_Os11g31650, LOC_Os07g23340,
LOC_Os02g39160, LOC4332321, LOC_Os03g63400, LOC_Os08g30790, LOC_Os06g02600, LOC_Os03g10510, LOC_Os06g35520, LOC_Os03g36790, LOC_Os02g51590, LOC_Os10g21670, LOC_Os12g04880, LOC4325318, LOC_Os02g30810, LOC_Os12g29580, LOC_Os01g17330, LOC_Os11g35020, LOC_Os03g52370, LOC_Os01g66530, LOC_Os10g35810, LOC_Os10g28020, LOC_Os03g20730, LOC_Os10g35840, LOC_Os03g63700, LOC_Os06g12600, LOC4339728,
LOC_Os03g50410, LOC_Os07g28280, LOC_Os02g55060, LOC_Os09g01690, LOC_Os06g06160, LOC_Os03g50280, LOC_Os11g14010, LOC_Os01g34930, LOC_Os01g02390, LOC_Os03g13860, LOC4334994, LOC_Os07g39720, LOC_Os09g38840, LOC_Os08g44450, LOC_Os03g03870, LOC_Os02g07230, LOC_Os05g46450, LOC_Os10g42230, LOC_Os01g72100, LOC_Os04g33830, LOC4330264, LOC_Os02g44000, LOC_Os12g36060, LOC_Os03g09860, LOC_Os08g37444,
LOC_Os03g45390, LOC_Os11g13880, LOC_Os03g48060, LOC_Os01g34700, LOC_Os05g05030, LOC_Os08g33150, LOC_Os09g30486, LOC_Os08g13280, LOC_Os03g08220, LOC_Os05g32544, LOC_Os09g32274, LOC_Os01g47400, LOC_Os03g57340, LOC_Os06g40760, LOC_Os06g04240, LOC_Os01g72080, LOC_Os03g28250, LOC_Os06g33930, LOC_Os02g21920, LOC_Os07g32790, LOC_Os04g56710, LOC_Os02g33000, LOC_Os10g36200, LOC_Os03g48110, LOC_Os11g12620,
LOC_Os09g20460, LOC_Os03g57120, LOC_Os11g28270, LOC_Os12g02730, LOC_Os07g26700, LOC_Os07g28400, LOC_Os03g10820, LOC_Os07g10460, LOC_Os02g31080, LOC_Os11g02379, LOC_Os01g58220, LOC_Os08g15204, LOC_Os09g33820, LOC_Os01g55720, LOC_Os08g44590, LOC_Os11g26190, LOC_Os04g38310, LOC_Os07g32230, LOC_Os11g46960, LOC_Os11g47770, LOC_Os08g16130, LOC4344750, LOC_Os01g02200, LOC_Os09g23160, LOC_Os02g22020,
LOC_Os08g39860, LOC4336972, LOC4324307, LOC_Os08g35740, LOC_Os05g43380, LOC_Os11g24510, LOC_Os01g04360, LOC_Os05g51670, LOC_Os10g42540, LOC_Os07g28644, LOC_Os05g41900, LOC_Os03g60870, LOC4329446, LOC_Os03g13950, LOC_Os11g38160, LOC_Os03g19720, LOC_Os03g13600, LOC_Os01g50820, LOC_Os03g27120, LOC_Os01g61230, LOC4337599, LOC_Os02g13100, LOC9267339, LOC_Os01g73160, LOC4349121,
LOC_Os05g51140, LOC_Os01g04950, LOC_Os04g42910, LOC_Os10g42840, LOC4344587, LOC_Os03g61340, LOC4329444, LOC_Os05g38740, LOC107276296, LOC_Os04g20590, LOC_Os05g01600, LOC_Os01g56880, LOC_Os05g06710, LOC_Os05g44270, LOC_Os08g16050, LOC_Os02g57040, LOC_Os01g01620, LOC_Os05g06760, LOC_Os06g19750, LOC_Os08g41780, LOC_Os09g04720, LOC_Os03g04260, LOC_Os09g25070, LOC9269366, LOC_Os11g11370,
LOC_Os01g19820, LOC_Os03g20860, LOC_Os02g30470, LOC4342166, LOC_Os06g31100, LOC_Os02g47000, LOC_Os06g11490, LOC4338061, LOC4334687, LOC_Os02g01230, LOC_Os02g50460, LOC_Os02g33060, LOC_Os07g44650, LOC_Os03g04169, LOC_Os08g39630, LOC_Os07g41400, LOC_Os02g50710, LOC_Os03g04440, LOC_Os06g08670, LOC_Os06g43430, LOC_Os06g40650, LOC_Os03g46770, LOC_Os03g14000, LOC_Os01g16220, LOC_Os10g07210,
LOC_Os10g37710, LOC_Os02g51730, LOC4349726, LOC_Os02g32580, LOC_Os05g01050, LOC_Os02g51140, LOC4346932, LOC_Os12g28270, LOC_Os08g02420, LOC_Os02g52180, LOC_Os04g52890, LOC_Os01g61500, LOC4334874, LOC_Os02g32814, LOC_Os08g36480, LOC_Os08g33810, LOC_Os01g40070, LOC_Os05g32670, LOC_Os06g02028, LOC_Os03g18620, LOC_Os01g54510, LOC4326874, LOC_Os04g41380, LOC_Os08g04310, LOC_Os11g02470,
LOC_Os12g38610, LOC_Os03g03450, LOC_Os02g50350, LOC_Os09g04160, LOC_Os01g18850, LOC_Os05g02880, LOC_Os09g27730, LOC_Os10g38740, LOC_Os08g32960, LOC_Os04g35240, LOC_Os02g41954, LOC_Os03g61710, LOC_Os03g03660, LOC_Os05g23610, LOC_Os02g13650, LOC_Os08g25310, LOC_Os02g33730, LOC_Os05g43252, LOC4338463, LOC_Os02g41630, LOC_Os03g47550, LOC_Os05g12481, LOC_Os03g58040, LOC_Os05g06450, LOC_Os02g46500,
LOC_Os03g59480, LOC_Os09g31466, LOC_Os09g35880, LOC_Os05g07300, LOC_Os11g19100, LOC_Os06g11260, LOC_Os01g59130, LOC_Os09g15044, LOC_Os01g39010, LOC_Os09g02700, LOC_Os02g35130, LOC_Os07g41280, LOC_Os02g09470, LOC_Os10g19970, LOC_Os05g32190, LOC_Os08g04790, LOC_Os03g07290, LOC_Os12g41200, LOC_Os01g16510, LOC_Os06g03514, LOC_Os09g26900, LOC_Os12g32190, LOC_Os02g14770, LOC_Os01g11210, LOC_Os01g17279,
LOC_Os03g60560, LOC_Os03g03820, LOC_Os03g47120, LOC_Os03g12020, LOC_Os08g13430, LOC_Os10g05970, LOC_Os11g07280, LOC4326921, LOC_Os01g66520, LOC_Os05g31920, LOC_Os03g36279, LOC_Os08g36150, LOC_Os07g11110, LOC_Os06g44210, LOC_Os10g07450, LOC_Os12g02250, LOC_Os02g45930, LOC_Os06g40120, LOC_Os06g50420, LOC_Os03g50440, LOC4351341, LOC_Os02g34650, LOC_Os01g70980, LOC4340678, LOC_Os06g51240,
LOC_Os08g09250, LOC_Os11g19700, LOC_Os03g18420, LOC4331806, LOC_Os08g34150, LOC_Os10g40410, LOC_Os11g43510, LOC_Os04g53760, LOC_Os01g22249, LOC_Os03g62620, LOC_Os08g33920, LOC_Os04g40190, LOC_Os07g03600, LOC_Os01g55830, LOC_Os07g32380, LOC_Os05g43440, LOC_Os02g12480, LOC_Os12g22839, LOC_Os03g62200, LOC_Os04g02110, LOC_Os01g07376, LOC_Os03g18150, LOC_Os02g45780, LOC_Os03g46070, LOC_Os01g42500,
LOC_Os11g07680, LOC_Os03g57545, LOC_Os11g26760, LOC4349482, LOC_Os03g29180, LOC_Os06g47840, LOC_Os08g43334, LOC_Os06g46900, LOC_Os05g39580, LOC_Os02g13850, LOC_Os03g31490, LOC_Os09g34280, LOC_Os08g09610, LOC_Os02g01960, LOC_Os01g42030, LOC_Os01g69920, LOC_Os07g01530, LOC_Os02g51500, LOC_Os10g10990, LOC_Os05g08090, B1103G11.32-1, LOC_Os01g70770, LOC_Os03g09840, LOC_Os03g11300, LOC_Os10g42610,
LOC_Os06g35560, LOC_Os03g46390, LOC_Os06g12530, LOC_Os03g17790, LOC_Os03g26970, LOC_Os06g47650, LOC_Os02g30180, LOC_Os02g52270, LOC4325090, LOC_Os03g47260, LOC_Os12g05650, LOC_Os07g29320, LOC_Os05g24970, LOC_Os01g32790, LOC_Os11g24060, LOC_Os05g34760, LOC_Os02g51850, LOC_Os01g38510, LOC_Os02g51040, LOC_Os04g44100, LOC_Os08g27860, LOC_Os08g06010, LOC_Os02g21970, LOC4341308, LOC_Os01g03340,
LOC4326550, LOC_Os01g13770, LOC_Os06g38680, LOC_Os09g25720, LOC_Os05g20914, LOC_Os01g01670, LOC_Os05g29170, LOC_Os04g32550, LOC_Os03g38790, LOC_Os08g43320, LOC_Os07g10770, LOC_Os10g21590, LOC_Os08g04620, LOC_Os01g66150, LOC4348963, LOC_Os02g51790, LOC_Os12g41510, LOC_Os06g13810, LOC_Os08g06885, LOC_Os01g54370, LOC_Os03g20290, LOC_Os04g21320, LOC_Os07g48550, LOC_Os04g48840, LOC_Os06g43440,
LOC_Os04g35700, LOC4329008, LOC_Os06g19690, LOC_Os01g49290, LOC_Os07g12890, LOC_Os06g31090, LOC_Os07g09060, LOC_Os01g53620, LOC_Os03g49485, LOC4345589, LOC_Os06g43600, LOC_Os10g41470, LOC_Os08g38580, LOC_Os02g03790, LOC_Os01g51020, LOC_Os12g44020, LOC_Os02g24614, LOC_Os09g37240, LOC_Os12g08564, LOC_Os10g41410, LOC_Os05g32220, LOC_Os04g42134, LOC_Os01g66330, LOC_Os10g19910, LOC_Os05g46040,
OsLAC21, LOC_Os12g43640, LOC_Os10g23820, LOC_Os08g25380, LOC_Os01g05670, LOC_Os05g51560, LOC_Os03g62180, LOC4334583, LOC_Os02g42730, LOC_Os06g37160, LOC_Os08g36910, LOC_Os11g46970, LOC_Os04g45920, LOC_Os01g68680, LOC_Os07g08934, LOC_Os12g02040, LOC_Os07g33780, LOC_Os03g21840, LOC_Os05g23470, LOC_Os04g02000, LOC_Os03g09900, LOC_Os07g17360, LOC_Os06g35970, LOC9267486, LOC_Os03g60520,
LOC_Os05g44922, LOC_Os04g56520, LOC_Os07g41460, LOC_Os05g07010, LOC_Os04g38540, LOC_Os01g38100, LOC_Os10g17454, LOC_Os02g08364, LOC_Os08g10550, LOC_Os02g57560, LOC_Os01g59740, LOC_Os08g03270, LOC_Os01g59060, LOC_Os02g38210, LOC_Os03g10860, LOC_Os01g09990, LOC_Os07g49114, LOC4326153, LOC_Os11g31900, LOC_Os12g44000, LOC_Os01g56140, LOC_Os04g41200, LOC_Os06g51029, LOC_Os02g32200, LOC_Os12g38720,
LOC_Os09g20640, LOC_Os10g32940, LOC_Os08g03990, LOC_Os12g24490, LOC_Os05g46420, LOC_Os05g28630, LOC_Os10g41749, LOC_Os11g29490, LOC_Os07g01100, LOC_Os10g20600, LOC4336299, LOC_Os10g21930, LOC_Os02g21080, LOC_Os11g06890, LOC_Os11g01530, LOC_Os08g34280, LOC_Os10g03730, LOC_Os04g48750, LOC_Os02g43600, LOC_Os12g32240, LOC_Os08g32850, LOC_Os07g43070, LOC_Os07g36500, LOC_Os01g05490, LOC_Os05g08950,
LOC_Os08g40230, LOC_Os01g68060, LOC_Os04g01500, LOC4347843, LOC_Os04g51630, LOC_Os03g55120, LOC_Os03g20100, LOC_Os06g06090, LOC_Os06g47220, LOC_Os03g06090, LOC_Os05g47730, LOC4332827, LOC_Os12g31780, LOC4326970, LOC_Os06g33330, LOC_Os02g34510, LOC_Os01g70180, LOC_Os09g11250, LOC_Os03g60100, LOC_Os07g04240, LOC_Os07g33680, LOC_Os04g38610, LOC_Os01g62790, LOC_Os01g03190, LOC_Os01g52460,
LOC_Os01g08670, LOC_Os12g07340, LOC_Os05g31290, LOC_Os02g33030, LOC_Os06g43190, LOC_Os01g58024, LOC_Os06g04850, LOC_Os01g51120, LOC_Os01g17250, LOC_Os06g16300, LOC_Os03g53650, LOC_Os05g49020, LOC4343183, LOC_Os06g44010, LOC_Os05g46290, LOC_Os07g48160, LOC_Os03g55870, LOC_Os05g49200, LOC_Os01g56890, LOC_Os08g36020, LOC_Os02g42890, LOC_Os12g10750, LOC_Os12g22145, LOC_Os11g29400, LOC_Os04g47890,
LOC_Os09g27260, LOC_Os10g05130, LOC_Os01g08270, LOC_Os09g31260, LOC_Os10g41960, LOC_Os07g47420, LOC_Os05g22970, LOC_Os06g22654, LOC_Os03g60260, LOC_Os03g43590, LOC_Os10g39740, LOC_Os06g34790, LOC_Os01g23640, LOC_Os06g11170, LOC_Os03g50480, LOC_Os08g10608, LOC4331432, LOC4337707, LOC4336984, LOC_Os01g16080, LOC_Os03g06240, LOC_Os03g14380, LOC_Os04g58560, LOC4346699, LOC_Os05g48310,
LOC_Os03g57520, LOC_Os03g17450, LOC_Os11g40590, LOC_Os12g10784, LOC_Os01g70140, LOC_Os09g33510, LOC_Os04g57400, LOC_Os09g26340, LOC_Os07g12730, LOC_Os02g03070, LOC4344430, LOC4336912, LOC_Os04g43650, LOC_Os03g58850, LOC_Os08g04460, LOC_Os12g37850, LOC_Os08g10400, LOC_Os05g38370, LOC_Os05g31140, LOC_Os01g62870, LOC_Os08g42450, LOC_Os09g36450, LOC_Os02g13110, LOC_Os02g57510, LOC_Os07g29750,
LOC_Os09g26144, LOC_Os09g36976, LOC_Os03g50290, LOC_Os06g34830, LOC_Os04g33440, LOC_Os09g06770, LOC_Os02g12610, LOC_Os10g23220, LOC_Os02g50990, Os01g0740400, LOC_Os06g07230, LOC_Os02g50730, LOC_Os03g15000, LOC_Os03g55776, LOC_Os04g56400, LOC_Os09g28750, LOC_Os02g53510, LOC_Os04g47780, LOC_Os01g51870, LOC_Os02g01720, LOC_Os08g15322, LOC_Os04g57970, LOC_Os01g06590, LOC_Os09g07820, LOC_Os05g15770,
LOC_Os07g36420, LOC_Os02g46600, LOC_Os04g53350, LOC_Os04g34620, LOC_Os02g49150, LOC_Os02g07060, LOC_Os04g55240, LOC_Os07g48900, LOC4334137, LOC_Os03g08300, LOC_Os03g47770, LOC_Os03g63930, LOC_Os05g01700, LOC_Os01g59690, LOC4337679, LOC_Os04g33240, LOC_Os12g06290, LOC_Os01g07370, LOC_Os02g48770, LOC_Os11g24070, LOC_Os05g48010, LOC_Os03g01770, LOC_Os03g53310, LOC_Os12g06260, LOC_Os08g04230,
LOC9266486, LOC_Os09g26500, LOC_Os02g11750, LOC_Os04g02510, LOC_Os04g52830, LOC_Os06g15620, LOC_Os07g29224, LOC_Os01g62230, LOC_Os02g42700, LOC_Os07g44350, LOC_Os11g37050, LOC_Os06g05660, LOC_Os01g16650, LOC_Os02g35039, LOC_Os01g26130, LOC_Os07g39880, LOC_Os08g14580, LOC_Os11g02300, LOC_Os01g03940, LOC_Os02g36974, LOC_Os09g20660, LOC_Os02g10480, LOC_Os11g03130, LOC_Os11g40070, LOC_Os12g16720,
LOC_Os01g60860, LOC_Os01g08380, LOC_Os02g43480, LOC_Os06g09170, LOC_Os06g39344, LOC_Os02g30210, LOC_Os04g46020, LOC_Os11g18947, LOC_Os06g39140, LOC_Os09g10820, LOC_Os01g43090, LOC136356612, LOC_Os08g08190, LOC_Os03g03070, LOC_Os01g21160, LOC_Os10g33130, LOC_Os12g06630, LOC_Os02g22140, LOC_Os01g45110, LOC_Os12g31450, LOC_Os02g03620, LOC_Os04g26910, LOC_Os05g30750, LOC_Os05g32474, LOC_Os04g20810,
LOC_Os06g45510, LOC_Os02g41904, LOC_Os12g08090, LOC_Os03g50820, LOC_Os05g14194, LOC_Os06g15360, LOC_Os02g22650, LOC4334157, LOC_Os02g36740, LOC_Os02g57250, LOC_Os06g04650, LOC_Os07g38300, LOC_Os02g47450, LOC_Os01g14670, LOC4328399, LOC4341483, LOC_Os11g47570, LOC_Os03g24460, LOC_Os08g25010, LOC_Os01g54080, LOC_Os03g50364, LOC_Os10g42090, LOC_Os09g20830, LOC_Os08g43550, LOC_Os11g06740,
LOC_Os04g47310, LOC_Os03g12630, LOC_Os05g46200, LOC_Os07g01150, LOC_Os01g08760, LOC_Os07g42395, LOC_Os08g02860, LOC_Os01g48444, LOC_Os11g08380, LOC_Os05g03190, LOC_Os08g06210, LOC_Os10g39790, LOC9270511, LOC_Os03g53400, LOC_Os09g25314, LOC_Os02g19210, LOC_Os01g49830, LOC_Os11g37890, LOC_Os01g01650, LOC_Os05g28960, LOC_Os01g58500, LOC_Os03g45344, LOC_Os11g36160, LOC_Os01g46380, LOC_Os03g05290,
LOC_Os01g74570, LOC_Os11g43320, LOC_Os04g01570, LOC_Os02g43290, LOC_Os07g22950, LOC_Os02g33180, LOC_Os06g08640, LOC_Os07g49400, LOC_Os08g01910, LOC_Os03g48390, LOC_Os01g56420, LOC_Os11g03660, LOC_Os04g53440, LOC_Os01g46980, LOC_Os01g08430, LOC_Os08g31250, LOC_Os05g27100, LOC_Os10g42650, LOC_Os07g36600, LOC_Os03g54050, LOC_Os12g37410, LOC_Os01g51030, LOC_Os12g43580, LOC_Os06g33180, LOC_Os08g16930,
LOC_Os05g48060, LOC_Os05g36100, LOC_Os04g53470, LOC_Os01g56590, LOC_Os03g08930, LOC_Os12g01430, LOC_Os03g50300, LOC_Os02g04800, LOC_Os07g44290, LOC_Os04g38870, LOC_Os06g05930, LOC_Os07g06680, LOC_Os04g56430, LOC_Os03g04240, LOC_Os08g38900, LOC_Os02g08544, LOC_Os07g37400, LOC_Os02g01332, LOC_Os04g44530, LOC_Os03g25270, LOC_Os01g54930, LOC_Os07g43990, LOC_Os04g33220, LOC_Os09g02530, LOC_Os07g10970,
LOC_Os05g38880, LOC_Os02g21460, LOC_Os02g46640, LOC_Os06g05080
